GO term: branching involved in open tracheal system development
Species: Drosophila melanogaster
Database: Gene Ontology annotations
Description: The process in which the anatomical structures of branches in the open tracheal system are generated and organized.
Identifier: GO:0060446
Parent terms: is a branching morphogenesis of an epithelial tube; part of open tracheal system development
Child terms with annotated genes: primary branching, open tracheal system (7); secondary branching, open tracheal system (5); terminal branching, open tracheal system (28); branch fusion, open tracheal system (21)
Aspect: biological process
Evidence codes: IDA direct assay; IGI genetic interaction; IMP mutant phenotype

Genes annotated directly (17):
- aPKC (atypical protein kinase C): involved in, IMP PMID:21750259
- baz (bazooka): involved in, IMP PMID:21750259
- bnl (branchless): involved in, IDA PMID:30328809
- bs (blistered): involved in, IMP PMID:21385762; IMP PMID:33112231
- btl (breathless): involved in, IMP PMID:21750259; IDA PMID:30328809
- Cdc42 (Cell division cycle 42): involved in, IMP PMID:21750259
- Moe (Moesin): involved in, IMP PMID:25061859
- par-6 (par-6): involved in, IMP PMID:21750259
- Ptp10D (Protein tyrosine phosphatase 10D): involved in, IMP PMID:19675131
- Ptp4E (Protein tyrosine phosphatase 4E): involved in, IMP PMID:19675131
- rl (rolled): involved in, IDA PMID:30328809
- seq (sequoia): involved in, IMP PMID:21693579
- shot (short stop): involved in, IMP PMID:33112231
- Slik (Sterile20-like kinase): involved in, IMP PMID:25061859
- sty (sprouty): involved in, IMP PMID:9458049
- tau (tau): involved in, IGI with shot PMID:33112231
- ttk (tramtrack): involved in, IMP PMID:17881489

Further genes annotated to more specific terms (45):
- Vha13 (Vacuolar H[+] ATPase 13kD subunit)
- Vha26 (Vacuolar H[+]-ATPase 26kD subunit)
- esg (escargot)
- caps (capricious)
- Raf (Raf oncogene)
- Vha100-1 (Vacuolar H[+] ATPase 100kD subunit 1)
- Ras85D (Ras oncogene at 85D)
- shg (shotgun)
- dysf (dysfusion)
- TSG101 (Tumor susceptibility gene 101)
- rhea (rhea)
- ed (echinoid)
- Dsor1 (Downstream of raf1)
- pnt (pointed)
- noc (no ocelli)
- Gyc76C (Guanylyl cyclase at 76C)
- dnd (dead end)
- pyd (polychaetoid)
- Rheb (Ras homolog enriched in brain)
- form3 (formin 3)
- CCT3 (Chaperonin containing TCP1 subunit 3)
- arm (armadillo)
- Hph (HIF prolyl hydroxylase)
- Nsf2 (N-ethylmaleimide-sensitive factor 2)
- trn (tartan)
- Zyx (Zyxin)
- Spn43Aa (Serpin 43Aa)
- Sec5 (Secretory 5)
- VhaPPA1-1 (Vacuolar H[+] ATPase PPA1 subunit 1)
- ago (archipelago)
- Zpr1 (Zpr1)
- VhaAC39-2 (Vacuolar H[+] ATPase AC39 subunit 2)
- CG14933 (uncharacterized protein)
- mTor (mechanistic Target of rapamycin)
- Cds (CDP-diacylglycerol synthase)
- Lam (Lamin)
- gammaCOP (Coat Protein (coatomer) gamma)
- VhaAC39-1 (Vacuolar H[+] ATPase AC39 subunit 1)
- foi (fear-of-intimacy)
- Mkp3 (Mitogen-activated protein kinase phosphatase 3)
- dmt (dalmatian)
- wg (wingless)
- put (punt)
- heca (headcase)
- stac (staccato)
